Organism: Drosophila melanogaster
Source: FlyEnrichr library GO Biological Process 2018
Set type: genes annotated to a Gene Ontology biological process

Genes (14):
- TfIIFalpha (Transcription factor IIFalpha)
- CG40228 (uncharacterized protein)
- Spt5 (Spt5)
- spt4 (spt4)
- polybromo (polybromo)
- Cdk12 (Cyclin-dependent kinase 12)
- Nelf-E (Negative elongation factor E)
- dre4 (dre4)
- Cdk9 (Cyclin-dependent kinase 9)
- PCID2 (PCI domain-containing protein 2)
- TfIIFbeta (Transcription factor TFIIFbeta)
- TfIIS (RNA polymerase II elongation factor)
- EloA (Elongin A)
- Elp2 (Elongator complex protein 2)

Gene list: DNA-templated transcription, elongation (GO:0006354)
